Organism: Caenorhabditis elegans
Source: Alliance of Genome Resources disease annotations
Evidence codes: IEA electronic annotation

Associated genes (4):
- osm-9 (Ion transport domain-containing protein): implicated via orthology, IEA based on TRPV3 (Hsa)
- ocr-2 (Ion transport domain-containing protein): implicated via orthology, IEA based on TRPV3 (Hsa)
- ocr-4 (Ion transport domain-containing protein): implicated via orthology, IEA based on TRPV3 (Hsa)
- ocr-1 (ANK_REP_REGION domain-containing protein;Ion transport domain-containing protein): implicated via orthology, IEA based on TRPV3 (Hsa)

Disease: focal nonepidermolytic palmoplantar keratoderma 2
A focal nonepidermolytic palmoplantar keratoderma that has material basis in heterozygous mutation in the TRPV3 gene on chromosome 17p13.2.
Identifier: DOID:0111711
Synonyms: FNEPPK2
Parent terms: is a autosomal dominant disease; is a focal nonepidermolytic palmoplantar keratoderma
